# Cataract-microcornea syndrome

Organism: Homo sapiens
Source: Orphanet rare diseases and associated genes

A rare syndromic, genetic cataract characterized by the association of congenital cataract and microcornea without any other systemic anomaly or dysmorphism. Clinical findings include a decreased corneal diameter (inferior to 10 mm) in both meridians in an otherwise normal eye, and an inherited cataract, which is mostly bilateral posterior polar with opacification in the lens periphery that progresses to form a total cataract after visual maturity has been achieved. Association with other ocular manifestations, including myopia, iris coloboma, sclerocornea and Peters anomaly may be observed.

Associated genes (8):
- CRYAA (crystallin alpha A): disease-causing germline mutation(s), PMID:21686328 PMID:21612679 PMID:17724170
- CRYBA4 (crystallin beta A4): disease-causing germline mutation(s), PMID:20577656
- CRYBB1 (crystallin beta B1): disease-causing germline mutation(s), PMID:16110300 PMID:21972112
- CRYBB2 (crystallin beta B2): disease-causing germline mutation(s), PMID:21402992
- CRYGC (crystallin gamma C): disease-causing germline mutation(s), PMID:22876111 PMID:19204787
- CRYGD (crystallin gamma D): disease-causing germline mutation(s), PMID:17724170
- GJA8 (gap junction protein alpha 8): disease-causing germline mutation(s), PMID:20806042 PMID:17724170
- MAF (MAF bZIP transcription factor): disease-causing germline mutation(s), PMID:17982426

Identifier: ORPHA:1377
Parent terms: is a Syndromic genetic cataract; is a Syndromic cataract
